Organism: Mus musculus
Source: Enrichr library KOMP2 Mouse Phenotypes 2022
Set type: genes associated with a phenotype
Resource: https://www.mousephenotype.org/

Genes (190):
Ccnt1 Ipo8 Mbd1 Trrap Bicra Rnf13 Msn Ptpra Tnip1 Rasa1 Nutm1 Vangl1 Pycr2 Dock9 Ppp2r5c Trappc2l Agpat1 Mical3 Gpc4 Thsd1 Bmp6 Svop Tfr2 Thoc1 Epb41l4a
Arid3a Ube2d1 Rimklb Erbb2 Gipc3 Gatm Tmem79 Ppp1cc Ube2j2 Ahrr Fryl Arrb1 Elmod1 Sik3 Lepr Gramd1c Trim8 Zzef1 Rbp4 Irf8 Aicda Knstrn Skida1 Tmem115 Fbxl2
Ccdc51 Foxo3 Ddx6 Rft1 Nptn Usp45 Rab43 Kmt2b Kmt2d Prdm2 Usp1 Slc38a2 Lyst Ptcd3 Exosc8 Dnmt3l Hjv Vkorc1l1 Pak2 Usp37 Btg2 Csnk1g1 Slc6a14 Cfh Arpc4 Rnf43
Nexmif Mgme1 Fam53b Lclat1 Bbc3 Trip13 Chn1 Acsf2 Fbxo7 Arrdc5 Dlk1 Heg1 Ubac1 Bhlhe40 Duoxa2 Cpa1 Sap30 Zwilch Mfsd2b Pls3 Eps15l1 Btg1 Dbnl Usp22 Klf16
Rab3ip Fibp Itgam Shld1 Gnao1 Stard13 Ctsa Slfn14 Brd2 Ercc5 Kctd9 Afmid Mylip A1cf Dnajc8 Usp19 Atn1 Prmt9 Insig1 Dcaf10 Ubl7 Eml1 Phf5a Xbp1 Rdx
Pnpt1 Sarnp Mmaa Fancf Bscl2 Arpc2 Umodl1 Cdsn Hspb6 Spns2 Psen2 Kcnc1 Ackr5 Atp11c Ube2i Dusp3 Adora1 Rab2a Pde1b Padi4 Hbs1l Brcc3 Mgrn1 Kcnb1 Hspb1
Cav1 Dusp16 Son Cdh23 Fhip1a Slbp Rab36 Ccl26 Plaat3 Prkd1 Tspan18 Usp11 Bcorl1 Bnip2 Zswim6 Kmt2e Ckb Sox18 Plxna2 Rhbdf2 Elmo1 Rrad Phf8 Tbx22 Sesn1
Cdk5rap2 Prpf6 Dtx3l Golt1a Clpp Csnk1g3 Osm Fabp7 Jmjd4 Bicral Arhgap22 Ppia Phf20l1 Pik3cb

Gene set: Increased Mean Corpuscular Hemoglobin (MP:0005561)
